Organism: Homo sapiens
Source: Harmonizome dataset COMPARTMENTS Curated Protein Localization Evidence Scores
Set type: cellular component
Association: protein-cellular component associations by integrating evidence from manual literature curation
Measurement: association by literature curation

Genes (14):
PLOD3 PI4KB PLOD1 PLOD2 SSR4 SRPRA SRP9 SRP9P1 SEC61B DNAJC3 SSR3 RP9 ARL6IP1 RHO

Gene list: rough endoplasmic reticulum membrane
The lipid bilayer surrounding the rough endoplasmic reticulum. (Gene Ontology, GO_0030867)
